microRNA set: Cwf19l2
Species: Mus musculus
Database: miEAA, miRTarBase mature

microRNAs (7):
mmu-miR-1b-5p, mmu-miR-466b-3p, mmu-miR-466c-3p, mmu-miR-466f-3p, mmu-miR-466m-3p, mmu-miR-466o-3p, mmu-miR-466p-3p
